microRNA set: GO0072498 embryonic skeletal joint development
Species: Homo sapiens
Database: miEAA, miRWalk GO mature

microRNAs (5):
- hsa-miR-335-5p
- hsa-miR-375-3p
- hsa-miR-21-5p
- hsa-miR-93-5p
- hsa-miR-320a-3p
